Organism: Homo sapiens
Source: miEAA, NPInter mature

microRNAs (38):
- hsa-miR-3130-3p
- hsa-miR-181a-3p
- hsa-miR-26a-2-3p
- hsa-miR-616-3p
- hsa-miR-567
- hsa-miR-548n
- hsa-miR-548l
- hsa-miR-335-3p
- hsa-miR-181b-5p
- hsa-miR-548a-3p
- hsa-miR-3163
- hsa-miR-4251
- hsa-miR-1297
- hsa-miR-3133
- hsa-miR-4262
- hsa-miR-26b-3p
- hsa-miR-2115-3p
- hsa-miR-548u
- hsa-miR-1205
- hsa-miR-181d-5p
- hsa-miR-509-3p
- hsa-miR-493-3p
- hsa-miR-181c-3p
- hsa-miR-548g-3p
- hsa-miR-1324
- hsa-miR-590-3p
- hsa-miR-508-3p
- hsa-miR-539-5p
- hsa-miR-888-3p
- hsa-miR-922
- hsa-miR-373-3p
- hsa-miR-664a-3p
- hsa-miR-3144-3p
- hsa-miR-548k
- hsa-miR-494-3p
- hsa-miR-509-3-5p
- hsa-miR-34a-3p
- hsa-miR-196a-3p

microRNA set: PEX13
